Organism: Rattus norvegicus
Source: Alliance of Genome Resources disease annotations
Evidence codes: IEA electronic annotation

Associated genes (1):
- Cldn10 (claudin 10): implicated via orthology, IEA based on CLDN10 (Hsa)

Disease: HELIX syndrome
A syndrome characterized by hypohidrosis, electrolyte imbalance, lacrimal gland dysfunction, ichthyosis, and xerostomia that has material basis in homozygous mutation in the CLDN10 gene on chromosome 13q32.
Identifier: DOID:0070746
Synonyms: HELIX; hypohidrosis, electrolyte imbalance, lacrimal gland dysfunction, ichthyosis, and xerostomia
Parent terms: is a autosomal recessive disease; is a trichothiodystrophy; is a syndrome; is a Water-Electrolyte Imbalance; is a Hyperhidrosis; is a Xerostomia
